# AURKB (aurora kinase B)

Organism: Homo sapiens
Source: KEA3, prePPI library
Content: binding partners predicted by PrePPI

Interacting proteins (551):
ABL1 ABR AHCTF1 AJUBA AKT1 AMOT ANAPC10 ANKRD17 ANKZF1 ANLN ANXA11 APC APP ARHGEF11 ASPM ATM AURKA AURKB AURKC BARD1 BCL2L11 BIRC5 BIRC6 BLM BORA
BRCA1 BRCA2 BRIP1 BUB1 BUB1B BUB3 CABLES2 CAD CALR CAMK2D CAMKK1 CAMKK2 CAMKV CBX3 CBX5 CCDC34 CCDC8 CCNA1 CCNA2 CCNB1 CCNB2 CCND1 CCND3 CCNE1 CCNE2
CCNF CCNG1 CCP110 CDC14A CDC20 CDC25A CDC25B CDC25C CDC27 CDC37 CDC42BPG CDC5L CDC6 CDC7 CDC73 CDCA2 CDCA3 CDCA5 CDCA8 CDK1 CDK11A CDK11B CDK13 CDK16 CDK17
CDK2 CDK3 CDK4 CDK5 CDK6 CDK7 CDK8 CDK9 CDKL2 CDKN2C CDT1 CECR2 CENPA CENPC CENPE CENPF CENPH CENPO CENPV CEP170 CEP55 CEP72 CETN2 CFL1 CHAF1A
CHAF1B CHEK1 CHEK2 CIB1 CILK1 CIT CKAP2 CKAP5 CKS1B CKS2 CLINT1 CLK1 CLK2 CLK4 CNTRL CNTROB CPAP CSE1L CSK CSNK1A1 CSNK1E CSNK1G1 CSNK2A1 CSNK2A2 CTNNB1
CTR9 CUL1 CUL3 CUL7 CYLD DAPK3 DAXX DCLK1 DCTN1 DCTN3 DCUN1D1 DDB1 DDIAS DDX11 DDX18 DDX27 DDX5 DES DIAPH2 DKC1 DLGAP5 DNMT1 DOCK7 DSCC1 DSN1
DTL DYRK4 E2F1 ECT2 EGFR EIF4EBP3 EIF4ENIF1 ELAVL1 ENDOG EP300 ERCC6L ESPL1 EVI5 EXO1 EZH2 FANCA FANCD2 FBXL2 FBXO5 FBXW7 FES FKBP5 FLOT1 FMN2 FOXM1
FTH1 FYN FZR1 GAS2L3 GFAP GIGYF2 GRK2 GRK4 GRK5 GRK6 GSK3A GSK3B H2AC18 H2AC20 H2AX H2BC10 H2BC11 H2BC12 H2BC13 H2BC15 H2BC17 H2BC21 H2BC3 H2BC9 H3-4
H3C1 H3C13 HASPIN HAUS1 HAUS8 HDAC1 HDAC5 HELLS HERC2 HIPK1 HMMR HNRNPA1 HNRNPU HROB HSP90AA1 HSP90AB1 HSPA4 HSPA5 HSPA9 HSPD1 IGF1R IKBKE ILF3 ILK INCENP
ING4 ING5 INSR IPO5 IRAK1 IRS4 ITK JUN KALRN KATNB1 KIF11 KIF15 KIF18A KIF20A KIF20B KIF22 KIF23 KIF2C KIF5B KIFC1 KIT KLHL13 KLHL21 KLHL9 KNL1
KNTC1 KPNA2 KPNB1 LATS1 LATS2 LCK LIG1 LIMK1 LMNB1 LNX1 LRPPRC MAD1L1 MAD2L1 MAD2L2 MAP2K1 MAP2K2 MAP2K3 MAP3K10 MAP3K2 MAP3K21 MAP3K4 MAP3K7 MAP4K1 MAP4K2 MAP4K4
MAP4K5 MAP9 MAPK1 MAPK14 MAPK6 MAPK8 MAPK8IP3 MAPKAPK5 MAPRE1 MAPRE2 MAPRE3 MARK2 MAST2 MASTL MATK MCM2 MCM3 MCM7 MELK MINK1 MIS18A MIS18BP1 MKI67 MLH1 MMS19
MOGS MRE11 MRPS27 MSH2 MSH6 MTBP MTMR1 MTOR MXD3 MYC MYH10 MYH9 NAP1L1 NAP1L4 NCAPD2 NCAPD3 NCAPG NCAPG2 NCAPH NDC80 NDUFA9 NEDD1 NEDD4L NEK1 NEK2
NEK3 NEK4 NEK6 NEK9 NOC2L NOTCH1 NPM1 NSFL1C NSL1 NSUN2 NUF2 NUMA1 NUP37 NUSAP1 OFD1 OIP5 ORC6 OXSR1 PAICS PAK1 PAK2 PAK4 PARP1 PBK PCNA
PDPK1 PFAS PHKB PHKG2 PIM1 PIM2 PIMREG PIN1 PINX1 PKMYT1 PKN1 PKN2 PKN3 PLEKHA5 PLK1 PLK2 PLK3 PLK4 PLS3 POC1A POLA1 POLA2 POLD1 POLE POMK
PPFIA1 PPM1B PPP1CA PPP1CB PPP1CC PPP1R13L PPP2CA PPP6C PRC1 PRKAA1 PRKACA PRKAR1B PRKAR2A PRKAR2B PRKCA PRKCB PRKCD PRKCE PRKCI PRKCQ PRKCZ PRKD1 PRKDC PRMT5 PRPF3
PRR11 PRRC2C PSMA3 PSMC3IP PSMD1 PSMD2 PSMD4 PSRC1 PTPA PTTG1 PUM1 RAB11A RAB11FIP3 RAB11FIP4 RAB35 RACGAP1 RACK1 RAD21 RAD51 RAD51C RAD54B RAD54L RAF1 RALA RALB
RAN RASA1 RASSF1 RAVER1 RB1 RBBP4 RBL1 RBM12B RCC1 RCC2 RHNO1 RIPK1 ROCK1 ROCK2 ROPN1B RPA1 RPL10 RPS16 RPS25 RPS27 RPS4X RPS6KA1 RPS6KA2 RPS6KA3 RPS6KA4
RPS6KB1 RPS6KB2 RUVBL1 RUVBL2 SACK1D SCYL3 SEPTIN1 SEPTIN4 SEPTIN6 SEPTIN7 SFN SGO1 SGO2 SHARPIN SKA1 SKA2 SKA3 SKP2 SMARCA4 SMARCC1 SMC1A SMC2 SMC3 SMC4 SNW1
SPAG5 SPAST SPC24 SPC25 SPDL1 SRC SRPK1 SRPK2 STAT1 STK11 STK24 STK25 STK26 STK3 STK32C STK4 STX2 SUMO2 SUV39H1 SUV39H2 TACC1 TACC3 TBC1D4 TBL3 TCEAL4
TERF1 TFG TGFBR1 TICRR TIMELESS TIPIN TLK1 TLK2 TOP1 TOP2A TP53 TPX2 TRAF2 TRIB3 TRIM28 TRMT1 TTK TUBA1A TUBA1C TUBB TUBG1 UBA1 UBASH3B UBB UBC
UBD UBE2C UBE2I UBE2S UBR4 UBR5 UQCC2 USP39 VCP VPS4A VRK1 WDR76 WEE1 XPO1 XRCC2 YWHAB YWHAE YWHAG YWHAH YWHAQ YWHAZ ZC3HAV1 ZEB2 ZW10 ZWILCH
ZWINT
